Set: 20303590-Table1
Species: Homo sapiens
Database: Harmonizome dataset GeneSigDB Published Gene Signatures
Study: PMID:20303590
Link: http://genesigdb.org/genesigdb/signaturedetail.jsp?signatureId=20303590-Table1
Set type: PubMedID
Association: gene-PubMedID associations by PubMedID of publication reporting gene signature
Measurement: association by data aggregation

Genes (8):
ABCC1 ASNS BCL2 CDKN2A CDKN2B NR3C1 PARP1 TOP2A
